# SPIRONOLACTONE

Organism: Homo sapiens
Source: DGIdb

Targets (16):
- ABCB1 (ATP binding cassette subfamily B member 1): NCI, PharmGKB
- ADD1 (adducin 1): PharmGKB
- ADIPOQ (adiponectin, C1Q and collagen domain containing): NCI
- AR (androgen receptor): DTC
- CCN2 (cellular communication network factor 2): NCI
- CYP11B2 (cytochrome P450 family 11 subfamily B member 2): PharmGKB
- CYP1A1 (cytochrome P450 family 1 subfamily A member 1): NCI
- CYP1A2 (cytochrome P450 family 1 subfamily A member 2): NCI
- CYP1B1 (cytochrome P450 family 1 subfamily B member 1): NCI
- CYP7B1 (cytochrome P450 family 7 subfamily B member 1): NCI
- NOS3 (nitric oxide synthase 3): PharmGKB
- NR1I2 (nuclear receptor subfamily 1 group I member 2): PharmGKB
- NR3C2 (nuclear receptor subfamily 3 group C member 2): inhibitor; ChEMBL, GuideToPharmacology, TEND, TTD, TdgClinicalTrial
- PPARG (peroxisome proliferator activated receptor gamma): DTC
- THRB (thyroid hormone receptor beta): DTC
- TNF (tumor necrosis factor): NCI
